# hypothalamus (part 3 of 9)

Organism: Mus musculus
Source: Alliance of Genome Resources curated wild-type expression
Aspect: anatomical structure
Further genes annotated only to more specific terms: 372

Genes expressed here, continued:
- Piwil2: (TS27, RNA in situ) PMID:16033648
- Arid1b: (TS22, RNA in situ) PMID:14681479
- Vdac1: (TS23, RNA in situ) PMID:16602821; (TS28, RNA in situ) PMID:16602821
- Nsg1: (TS28, RNA in situ) PMID:16602821; (TS28, RT-PCR) PMID:15870395; 1 more
- Atp6v1e1: (TS22, RNA in situ) PMID:14681479
- Foxa2: (TS26, RNA in situ) PMID:28973288; (TS23, immunohistochemistry) PMID:15567715; 7 more
- Psma6: (TS28, RNA in situ) PMID:16602821; (TS23, RNA in situ) PMID:16602821
- Rab4a: (TS28, knock-in reporter) PMID:24194600
- Sema6c: (TS28, western) PMID:17029982; (TS28, knock-in reporter)
- Chrna7: (TS28, RNA in situ) PMID:16602821; (TS23, RNA in situ) PMID:16602821; 1 more
- Htr2b: (TS28, RNA in situ) PMID:16602821
- Eno1: (TS22, RNA in situ) PMID:14681479; (TS28, RNA in situ) PMID:16602821; 1 more
- Dmac2l: (TS28, knock-in reporter) PMID:24194600
- Foxq1: (TS27, RNA in situ) PMID:15618518
- Fmnl3: (TS28, knock-in reporter) PMID:24194600
- Stambp: (TS28, knock-in reporter) PMID:24194600
- Chsy1: (TS22, RNA in situ) PMID:14681479
- Pcna: (TS22, immunohistochemistry) PMID:17175204
- Zic5: (TS21, RNA in situ) PMID:15618518; (TS27, RNA in situ) PMID:15618518
- Gpx1: (TS22, RNA in situ) PMID:14681479
- Lgi3: (TS26, RT-PCR) PMID:16545924; (TS28, RNA in situ) PMID:16545924; 1 more
- Atp6v1a: (TS22, RNA in situ) PMID:14681479
- Rbm22: (TS28, knock-in reporter) PMID:24194600; (TS27, RNA in situ) PMID:16033648
- Rora (RAR-related orphan receptor alpha): (TS22, RNA in situ) PMID:21525287; (TS22, RNA in situ) PMID:17953485; 7 more
- Prkar2a (protein kinase, cAMP dependent regulatory, type II alpha): (TS28, RNA in situ) PMID:2619996
- Rbms2: (TS27, RNA in situ) PMID:16033648
- Hsd17b4: (TS22, RNA in situ) PMID:14681479
- Limd2: (TS28, RNA in situ) PMID:16602821; (TS23, RNA in situ) PMID:16602821
- Dkk3: (TS28, RT-PCR) PMID:15527894; (TS28, northern) PMID:15527894; 2 more
- Hgd: (TS22, RNA in situ) PMID:14681479
- Abhd8: (TS28, knock-in reporter) PMID:24194600
- Nup88: (TS27, RNA in situ) PMID:16033648
- Cnr1: (TS22, RNA in situ) PMID:14681479; (TS28, RNA in situ) PMID:16602821; 1 more
- Sprr2a1: (TS23, RNA in situ) PMID:16602821; (TS28, RNA in situ) PMID:16602821
- Cntfr: (TS23, RNA in situ) PMID:16602821; (TS28, RNA in situ) PMID:16602821
- Setd5: (TS22, RNA in situ) PMID:14681479
- Ppt2: (TS28, knock-in reporter) PMID:24194600
- Klf10: (TS23, RNA in situ) PMID:16602821; (TS28, RNA in situ) PMID:16602821
- Slc8a1: (TS22, RNA in situ) PMID:14681479; (TS28, RNA in situ) PMID:21862448; 1 more
- Cdh4: (TS20, RNA in situ) PMID:9367432; (TS28, RNA in situ) PMID:16602821; 4 more
- Shroom4: (TS28, RT-PCR) PMID:16249884
- Ptf1a: (TS23, RNA in situ) PMID:16602821; (TS28, RNA in situ) PMID:16602821
- Epha1: (TS23, RNA in situ) PMID:16602821; (TS28, RNA in situ) PMID:16602821
- Tec: (TS23, RNA in situ) PMID:16602821; (TS28, RNA in situ) PMID:16602821
- Scrt2: (TS23, RNA in situ) PMID:16602821; (TS28, RNA in situ) PMID:16602821
- Kcnb2 (potassium voltage gated channel, Shab-related subfamily, member 2): (TS20, RNA in situ) PMID:20015959
- Pds5b: (TS22, RNA in situ) PMID:14681479
- Ccl25: (TS23, RNA in situ) PMID:16602821; (TS28, RNA in situ) PMID:16602821
- Atg13: (TS28, knock-in reporter) PMID:24194600
- Irx2: (TS22, RNA in situ) PMID:14681479
- Mrap: (TS28, RNA in situ) PMID:12036298
- Atg4b: (TS28, RNA in situ) PMID:16602821; (TS23, RNA in situ) PMID:16602821
- Polr1b: (TS27, RNA in situ) PMID:16033648
- Dgkq: (TS23, RNA in situ) PMID:16602821; (TS28, RNA in situ) PMID:16602821
- Cryge: (TS28, RNA in situ) PMID:16602821; (TS23, RNA in situ) PMID:16602821
- Cdc42ep4: (TS28, RNA in situ) PMID:16602821; (TS23, RNA in situ) PMID:16602821
- Cs: (TS22, RNA in situ) PMID:14681479
- Kantr: (TS28, knock-in reporter) PMID:26034286
- Acot3: (TS22, RNA in situ) PMID:14681479
- Lipa: (TS22, RNA in situ) PMID:14681479
- Zfp758: (TS23, RNA in situ) PMID:16602821; (TS28, RNA in situ) PMID:16602821
- Maob: (TS23, RNA in situ) PMID:16602821; (TS28, RNA in situ) PMID:16602821
- Zfp503: (TS22, RNA in situ) PMID:14681479; (TS26, immunohistochemistry) PMID:32561725; 1 more
- Sfrp5: (TS23, RNA in situ) PMID:21267068; (TS22, RNA in situ) PMID:14681479
- Sat1: (TS22, RNA in situ) PMID:14681479
- Psen2: (TS23, RNA in situ) PMID:16602821; (TS28, RNA in situ) PMID:16602821
- Ube2b: (TS28, knock-in reporter) PMID:24194600
- Atf4: (TS21, RNA in situ) PMID:15618518
- Ywhaz: (TS28, RNA in situ) PMID:16602821; (TS23, RNA in situ) PMID:16602821
- F2rl3: (TS23, RNA in situ) PMID:16602821; (TS28, RNA in situ) PMID:16602821
- Cacng7 (calcium channel, voltage-dependent, gamma subunit 7): (TS28, RNA in situ) PMID:16602821; (TS23, RNA in situ) PMID:16602821
- Diras1 (DIRAS family, GTP-binding RAS-like 1): (TS28, RNA in situ) PMID:16602821; (TS23, RNA in situ) PMID:16602821
- Gpi1: (TS22, RNA in situ) PMID:14681479
- Acaca: (TS22, RNA in situ) PMID:14681479
- Smpd3: (TS22, RNA in situ) PMID:14681479
- Acss2: (TS22, RNA in situ) PMID:14681479
- Fars2: (TS22, RNA in situ) PMID:14681479
- Nr1d2: (TS22, RNA in situ) PMID:14681479
- Hk1: (TS22, RNA in situ) PMID:14681479
- Hdac3: (TS28, RNA in situ) PMID:16602821; (TS23, RNA in situ) PMID:16602821
- Ercc5: (TS28, RNA in situ) PMID:16602821; (TS23, RNA in situ) PMID:16602821
- Cdkn2c: (TS28, RNA in situ) PMID:16602821; (TS23, RNA in situ) PMID:16602821
- Bace2: (TS22, RNA in situ) PMID:14681479; (TS28, RNA in situ) PMID:11032903
- Tsc1: (TS28, RNA in situ) PMID:16602821; (TS23, RNA in situ) PMID:16602821
- Mdh1: (TS22, RNA in situ) PMID:14681479
- Fam3c: (TS28, western) PMID:27256505
- Ppp1r11: (TS28, RNA in situ) PMID:16602821; (TS23, RNA in situ) PMID:16602821
- Mbd1: (TS23, RNA in situ) PMID:16602821; (TS28, RNA in situ) PMID:16602821
- Foxg1: (TS20, RNA in situ) PMID:23624311; (TS22, knock-in reporter) PMID:15240555; 1 more
- Atp6ap1: (TS22, RNA in situ) PMID:14681479
- Zfp862-ps (zinc finger protein 862, pseudogene): (TS27, RNA in situ) PMID:15618518
- Lima1: (TS28, knock-in reporter) PMID:24194600
- Apba2: (TS22, RNA in situ) PMID:14681479
- Rbm45: (TS27, RNA in situ) PMID:16033648
- Becn1: (TS28, RNA in situ) PMID:16602821; (TS23, RNA in situ) PMID:16602821
- Acsl6: (TS22, RNA in situ) PMID:14681479
- Safb: (TS27, RNA in situ) PMID:16033648
- Mgat3: (TS22, RNA in situ) PMID:14681479
- Skil: (TS23, RNA in situ) PMID:16602821; (TS28, RNA in situ) PMID:16602821
- AI606473: (TS22, RNA in situ) PMID:14681479
- Eif3h: (TS23, RNA in situ) PMID:16602821; (TS28, RNA in situ) PMID:16602821
- Bcl10: (TS23, RNA in situ) PMID:16602821; (TS28, RNA in situ) PMID:16602821
- Nrip1 (nuclear receptor interacting protein 1): (TS23, RNA in situ) PMID:16602821; (TS22, RNA in situ) PMID:14681479; 1 more
- Parp8: (TS28, knock-in reporter) PMID:24194600
- Ccnt1: (TS23, RNA in situ) PMID:16602821; (TS28, RNA in situ) PMID:16602821
- Hs6st2: (TS22, RNA in situ) PMID:14681479
- Asah1: (TS28, RNA in situ) PMID:16602821; (TS23, RNA in situ) PMID:16602821; 1 more
- Ap2b1: (TS23, RNA in situ) PMID:16602821; (TS28, RNA in situ) PMID:16602821; 1 more
- Elovl5: (TS22, RNA in situ) PMID:14681479
- Ccnd3: (TS23, RNA in situ) PMID:16602821; (TS28, RNA in situ) PMID:16602821
- Nr2f2: (TS26, RNA in situ) PMID:21525287; (TS22, RNA in situ) PMID:21525287; 9 more
- Gfap: (TS23, RNA in situ) PMID:16602821; (TS28, RNA in situ) PMID:16602821; 2 more
- Rps27: (TS23, RNA in situ) PMID:16602821; (TS28, RNA in situ) PMID:16602821
- Aptx: (TS28, knock-in reporter) PMID:24194600
- Slc23a2: (TS28, RNA in situ) PMID:16602821; (TS23, RNA in situ) PMID:16602821
- Cdca7: (TS22, RNA in situ) PMID:14681479
- Rilpl1: (TS28, knock-in reporter) PMID:24194600
- Rbm11: (TS27, RNA in situ) PMID:16033648; (TS22, RNA in situ) PMID:14681479
- Slc40a1: (TS28, knock-in reporter)
- Runx1t1: (TS23, RNA in situ) PMID:19618476; (TS23, RNA in situ) PMID:16602821; 2 more
- Cdkn1b: (TS28, RNA in situ) PMID:16602821; (TS23, RNA in situ) PMID:16602821
- Slc2a5: (TS23, RNA in situ) PMID:16602821
- Slc39a1: (TS22, RNA in situ) PMID:14681479
- Mtpn: (TS22, RNA in situ) PMID:14681479
- Mnt: (TS21, RNA in situ) PMID:15618518
- Sla: (TS22, RNA in situ) PMID:17953485; (TS22, RNA in situ) PMID:14681479
- Tmem9: (TS23, RNA in situ) PMID:16602821; (TS28, RNA in situ) PMID:16602821
- Fmo3 (flavin containing monooxygenase 3): (TS28, RNA in situ) PMID:16602821; (TS23, RNA in situ) PMID:16602821
- Nop10: (TS28, knock-in reporter) PMID:24194600
- Adra2a: (TS28, RNA in situ) PMID:16602821; (TS23, RNA in situ) PMID:16602821
- Epcip: (TS22, RNA in situ) PMID:14681479
- Etv5: (TS23, RNA in situ) PMID:16602821; (TS28, RNA in situ) PMID:16602821; 1 more
- Tcf7l1: (TS21, RNA in situ) PMID:15618518; (TS23, RNA in situ) PMID:21267068; 1 more
- Stox2 (storkhead box 2): (TS28, knock-in reporter) PMID:24194600
- Prickle1 (prickle planar cell polarity protein 1): (TS25, RNA in situ) PMID:16487141; (TS28, RT-PCR) PMID:17868671; 2 more
- Fabp7: (TS23, RNA in situ) PMID:16602821; (TS28, RNA in situ) PMID:16602821; 1 more
- Abcb1a: (TS28, RNA in situ) PMID:16602821; (TS23, RNA in situ) PMID:16602821
- Khk: (TS28, RNA in situ) PMID:16602821; (TS23, RNA in situ) PMID:16602821
- Pcgf1: (TS28, knock-in reporter) PMID:24194600
- Apbb1: (TS22, RNA in situ) PMID:14681479; (TS28, northern) PMID:8894693
- Tymp (thymidine phosphorylase): (TS28, RNA in situ) PMID:16602821; (TS23, RNA in situ) PMID:16602821
- Stmn4 (stathmin-like 4): (TS22, RNA in situ) PMID:14681479
- Sema5b: (TS20, RNA in situ) PMID:18617019; (TS23, RNA in situ) PMID:18617019
- Fes (Fes proto-oncogene, tyrosine kinase): (TS28, RNA in situ) PMID:16602821; (TS23, RNA in situ) PMID:16602821
- Ccnc: (TS28, RNA in situ) PMID:16602821; (TS23, RNA in situ) PMID:16602821
- Slit2: (TS20, RNA in situ) PMID:18617019; (TS21, RNA in situ) PMID:11830575; 3 more
- Agap1: (TS28, RNA in situ) PMID:16602821; (TS23, RNA in situ) PMID:16602821
- Ewsr1: (TS28, western) PMID:28453628; (TS27, RNA in situ) PMID:16033648
- Dock8: (TS28, RNA in situ) PMID:16602821
- Nek6: (TS22, RNA in situ) PMID:14681479
- A330076H08Rik: (TS23, RNA in situ) PMID:16602821; (TS28, RNA in situ) PMID:16602821
- Snx30: (TS22, RNA in situ) PMID:14681479
- Mapkbp1: (TS28, RNA in situ) PMID:16602821; (TS22, RNA in situ) PMID:14681479; 2 more
- Foxl1: (TS27, RNA in situ) PMID:15618518; (TS22, RNA in situ) PMID:14681479
- Dusp6: (TS23, RNA in situ) PMID:16602821; (TS28, RNA in situ) PMID:23643382; 1 more
- Mdh2: (TS22, RNA in situ) PMID:14681479
- Gpr88: (TS22, RNA in situ) PMID:14681479
- Neurog2: (TS20, RNA in situ) PMID:8948587; (TS20, RNA in situ) PMID:20058311; 6 more
- Slc12a5: (TS23, RNA in situ) PMID:16602821; (TS28, RNA in situ) PMID:16602821
- Cep120: (TS23, RNA in situ) PMID:16602821; (TS28, RNA in situ) PMID:16602821
- Celf2: (TS27, RNA in situ) PMID:16033648; (TS28, RNA in situ) PMID:16602821; 1 more
- Hes1: (TS22, RNA in situ) PMID:21525287; (TS28, RNA in situ) PMID:16602821; 3 more
- Myo7a (myosin VIIA): (TS23, RNA in situ) PMID:16602821; (TS28, RNA in situ) PMID:16602821
- Mag: (TS28, knock-in reporter) PMID:24194600
- Pld3: (TS22, RNA in situ) PMID:14681479
- Npnt: (TS24, RNA in situ) PMID:11546798
- Alyref: (TS27, RNA in situ) PMID:16033648
- Agk: (TS22, RNA in situ) PMID:14681479
- Esr1: (TS27, RNA in situ) PMID:15618518; (TS21, immunohistochemistry) PMID:10512982; 10 more
- Mupc: (TS22, RNA in situ) PMID:14681479
- Gmps: (TS22, RNA in situ) PMID:14681479
- Ddx39a: (TS28, knock-in reporter) PMID:24194600
- Fastkd5: (TS28, knock-in reporter) PMID:24194600
- Carns1: (TS22, RNA in situ) PMID:14681479
- Osr2: (TS27, RNA in situ) PMID:15618518
- Grm3: (TS22, RNA in situ) PMID:17953485; (TS22, RNA in situ) PMID:14681479; 5 more
- Glo1: (TS28, RNA in situ) PMID:16602821; (TS23, RNA in situ) PMID:16602821
- Eif2ak2: (TS27, RNA in situ) PMID:16033648
- Dock7: (TS23, RNA in situ) PMID:16602821; (TS28, RNA in situ) PMID:16602821
- Slc30a3: (TS23, RNA in situ) PMID:21267068
- Thoc2l: (TS28, RNA in situ) PMID:16602821; (TS23, RNA in situ) PMID:16602821
- Rps6kl1: (TS28, knock-in reporter) PMID:24194600
- Fer: (TS28, RNA in situ) PMID:16602821; (TS23, RNA in situ) PMID:16602821
- Actr10: (TS22, RNA in situ) PMID:14681479
- Tenm3: (TS27, RNA in situ) PMID:16919471; (TS22, RNA in situ) PMID:14681479
- Syn2: (TS28, RNA in situ) PMID:16602821; (TS23, RNA in situ) PMID:16602821
- Leng8: (TS28, RNA in situ) PMID:16602821; (TS23, RNA in situ) PMID:16602821
- Limch1: (TS28, RNA in situ) PMID:16602821; (TS28, knock-in reporter) PMID:24194600; 1 more
- Naip5: (TS28, RNA in situ) PMID:16602821; (TS23, RNA in situ) PMID:16602821
- Syp: (TS28, western) PMID:28803787; (TS28, western) PMID:30227424; 6 more
- Folh1: (TS28, knock-in reporter) PMID:24194600
- Adipor2: (TS28, knock-in reporter) PMID:24194600; (TS28, knock-in reporter)
- Apod: (TS23, RNA in situ) PMID:16602821; (TS28, RNA in situ) PMID:16602821
- Preb (prolactin regulatory element binding): (TS27, RNA in situ) PMID:15618518; (TS21, RNA in situ) PMID:15618518
- Lrp1: (TS28, knock-in reporter) PMID:24194600
- Snd1: (TS27, RNA in situ) PMID:16033648
- Nf2 (neurofibromin 2): (TS22, RNA in situ) PMID:14681479
- Slc18a2: (TS23, RNA in situ) PMID:21267068; (TS22, RNA in situ) PMID:14681479
- Strn: (TS23, RNA in situ) PMID:16602821; (TS28, RNA in situ) PMID:16602821
- Elk1: (TS28, knock-in reporter) PMID:24194600; (TS22, RNA in situ) PMID:14681479
- Stra6: (TS23, RNA in situ) PMID:16602821; (TS28, RNA in situ) PMID:16602821
- Clcn2: (TS28, RNA in situ) PMID:16602821; (TS23, RNA in situ) PMID:16602821
- Nipbl: (TS22, RNA in situ) PMID:14681479
- Mapk6: (TS22, RNA in situ) PMID:14681479
- Cybrd1: (TS28, RNA in situ) PMID:16602821; (TS23, RNA in situ) PMID:16602821; 1 more
- Cited1 (Cbp/p300-interacting transactivator with Glu/Asp-rich carboxy-terminal domain 1): (TS28, RNA in situ) PMID:17047318; (TS22, RNA in situ) PMID:21525287; 3 more
- Ascl2: (TS22, RNA in situ) PMID:14681479
- Akap10: (TS28, RNA in situ) PMID:16602821; (TS23, RNA in situ) PMID:16602821
- Luc7l3: (TS23, RNA in situ) PMID:16602821; (TS28, RNA in situ) PMID:16602821
- Slc6a17: (TS22, RNA in situ) PMID:14681479; (TS23, RNA in situ) PMID:21267068
- Vcam1: (TS28, RNA in situ) PMID:16602821; (TS23, RNA in situ) PMID:16602821
- Ifnar1: (TS28, RNA in situ) PMID:16602821; (TS23, RNA in situ) PMID:16602821; 1 more
- Rfx4: (TS27, RNA in situ) PMID:15618518; (TS21, RNA in situ) PMID:15618518
- Zbtb5: (TS28, knock-in reporter) PMID:24194600
- Med1: (TS25, RNA in situ) PMID:12270043; (TS26, RNA in situ) PMID:12270043; 4 more
- Epha6: (TS23, RNA in situ) PMID:16602821; (TS28, RNA in situ) PMID:16602821
- Tlr2: (TS28, RNA in situ) PMID:16602821; (TS23, RNA in situ) PMID:16602821
- Ankib1: (TS28, knock-in reporter) PMID:24194600
- Zfp580: (TS28, knock-in reporter) PMID:24194600
- Cacng5 (calcium channel, voltage-dependent, gamma subunit 5): (TS23, RNA in situ) PMID:16602821; (TS28, RNA in situ) PMID:16602821
- Phc1: (TS21, RNA in situ) PMID:15618518; (TS22, RNA in situ) PMID:14681479
- Cpt1a: (TS22, RNA in situ) PMID:14681479
- Pax7: (TS22, RNA in situ) PMID:17953485; (TS22, RNA in situ) PMID:14681479
- Myf5: (TS28, knock-in reporter) PMID:10603349
- Arhgap35: (TS28, western) PMID:11044403
- Pcyox1: (TS22, RNA in situ) PMID:14681479
- Caml: (TS28, RNA in situ) PMID:16602821; (TS23, RNA in situ) PMID:16602821
- Hdac5: (TS28, RNA in situ) PMID:16602821; (TS23, RNA in situ) PMID:16602821
- Bmpr2: (TS28, RNA in situ) PMID:16602821; (TS23, RNA in situ) PMID:16602821
- Hes3: (TS22, RNA in situ) PMID:14681479
- Calm1: (TS22, RNA in situ) PMID:14681479; (TS23, RNA in situ) PMID:16602821; 1 more
- Zcrb1: (TS27, RNA in situ) PMID:16033648
- Sh3tc2: (TS28, knock-in reporter) PMID:24194600
- Paqr7: (TS28, knock-in reporter) PMID:24194600
- Bst1: (TS28, RT-PCR) PMID:28340569
- Cast: (TS28, knock-in reporter) PMID:24194600
- Shroom1 (shroom family member 1): (TS22, RNA in situ) PMID:14681479
- Atp5mg: (TS28, knock-in reporter) PMID:24194600
- Gm4129: (TS23, RNA in situ) PMID:16602821; (TS28, RNA in situ) PMID:16602821
- Fam114a2: (TS22, RNA in situ) PMID:14681479
- Bcan: (TS22, RNA in situ) PMID:14681479; (TS22, RNA in situ) PMID:17953485
- Qars1 (glutaminyl-tRNA synthetase 1): (TS22, RNA in situ) PMID:14681479
- Cited4: (TS21, RNA in situ) PMID:15618518
- Rbpms2: (TS27, RNA in situ) PMID:16033648
- Neurog3: (TS21, RNA in situ) PMID:15618518; (TS20, RNA in situ) PMID:9000438; 1 more
- Slco5a1: (TS23, RNA in situ) PMID:21267068
- Chrm2: (TS28, RNA in situ) PMID:16602821; (TS23, RNA in situ) PMID:16602821
- Sema3c: (TS28, RNA in situ) PMID:16602821; (TS23, RNA in situ) PMID:16602821; 4 more
- Ccnd2: (TS22, RNA in situ) PMID:14681479; (TS23, RNA in situ) PMID:16602821; 2 more
- Acvr1: (TS28, RNA in situ) PMID:16602821; (TS20, RNA in situ) PMID:7577669; 1 more
- Ackr5: (TS23, RNA in situ) PMID:16602821
- Syn3: (TS28, knock-in reporter) PMID:24194600
- Ccr6: (TS28, RNA in situ) PMID:16602821; (TS23, RNA in situ) PMID:16602821
- Kiz: (TS28, RNA in situ) PMID:16602821; (TS23, RNA in situ) PMID:16602821
- Nek7: (TS28, knock-in reporter) PMID:24194600
- Gsn: (TS23, RNA in situ) PMID:16602821; (TS28, RNA in situ) PMID:16602821
- Rad1: (TS28, knock-in reporter) PMID:24194600
- Atp11a: (TS28, RNA in situ) PMID:16602821; (TS23, RNA in situ) PMID:16602821
- Scn9a: (TS28, knock-in reporter)
- Kdm5b: (TS21, RNA in situ) PMID:15618518
- Peg10: (TS27, RNA in situ) PMID:16033648
- Tmem129: (TS28, knock-in reporter) PMID:24194600
- Rnmt (RNA (guanine-7-) methyltransferase): (TS28, knock-in reporter) PMID:24194600
- Bpifa2 (BPI fold containing family A, member 2): (TS28, RNA in situ) PMID:16602821; (TS23, RNA in situ) PMID:16602821
- Calb2: (TS22, RNA in situ) PMID:17953485; (TS22, RNA in situ) PMID:14681479; 7 more
- Emc10: (TS28, knock-in reporter) PMID:24194600
- Sfta3: (TS20, knock-in reporter) PMID:28546511; (TS26, knock-in reporter) PMID:28546511
- Srsf6: (TS27, RNA in situ) PMID:16033648
- Ptprg: (TS23, RNA in situ) PMID:16602821; (TS28, RNA in situ) PMID:16602821; 1 more
- Ppfia4: (TS23, RNA in situ) PMID:16602821; (TS28, RNA in situ) PMID:16602821
- Dst: (TS28, knock-in reporter) PMID:24194600
- Ncs1: (TS28, western) PMID:9030700
- Prokr1: (TS28, RT-PCR) PMID:16537498; (TS28, knock-in reporter) PMID:24194600
- Hnrnpll: (TS27, RNA in situ) PMID:16033648
- Lef1: (TS23, RNA in situ) PMID:21267068; (TS22, RNA in situ) PMID:8223271; 1 more
- Npc1: (TS23, RNA in situ) PMID:10936208
- Rai1: (TS28, RNA in situ) PMID:16602821; (TS23, RNA in situ) PMID:16602821
- Phactr1: (TS28, RNA in situ) PMID:22766235; (TS28, western) PMID:28803787
- Cfdp1 (craniofacial development protein 1): (TS23, RNA in situ) PMID:16602821; (TS28, RNA in situ) PMID:16602821
- Cep164: (TS28, knock-in reporter) PMID:24194600
- Anp32a: (TS22, RNA in situ) PMID:14681479
- Mapk1: (TS22, RNA in situ) PMID:14681479
- Ahrr: (TS28, knock-in reporter) PMID:24194600
- Lrrc47: (TS28, RNA in situ) PMID:16602821; (TS23, RNA in situ) PMID:16602821
- Cyp51: (TS22, RNA in situ) PMID:14681479
- Fmr1: (TS23, RNA in situ) PMID:16602821; (TS28, RNA in situ) PMID:16602821; 1 more
- Tgfbr1 (transforming growth factor, beta receptor I): (TS28, knock-in reporter); (TS22, RNA in situ) PMID:14681479
- Foxp4 (forkhead box P4): (TS28, RNA in situ) PMID:16602821; (TS21, RNA in situ) PMID:21525287; 3 more
- Rec8: (TS22, RNA in situ) PMID:14681479
- Vldlr: (TS28, western) PMID:19393635; (TS28, RNase protection) PMID:19393635; 1 more
- Mir708: (TS20, RNA in situ) PMID:30578296; (TS27, RNA in situ) PMID:30578296
- Ugdh: (TS22, RNA in situ) PMID:14681479
- Farp2: (TS28, RNA in situ) PMID:16602821; (TS23, RNA in situ) PMID:16602821
- Cntn4 (contactin 4): (TS28, RNA in situ) PMID:16602821; (TS23, RNA in situ) PMID:16602821
- Gria1: (TS22, RNA in situ) PMID:14681479; (TS22, RNA in situ) PMID:17953485
- Hspa12b: (TS23, RNA in situ) PMID:16602821; (TS28, RNA in situ) PMID:16602821
- Ywhae: (TS22, RNA in situ) PMID:14681479
- Wls: (TS22, immunohistochemistry) PMID:20549736; (TS21, immunohistochemistry) PMID:20549736
- Abr: (TS23, RNA in situ) PMID:16602821; (TS28, RNA in situ) PMID:16602821
- Ptms: (TS28, knock-in reporter) PMID:24194600
- Elmo1: (TS28, RNA in situ) PMID:16602821; (TS23, RNA in situ) PMID:16602821; 1 more
- Tgfb2: (TS23, RNA in situ) PMID:16602821; (TS28, RNA in situ) PMID:16602821
- Agtr2: (TS28, RNA in situ) PMID:16602821
- Rtn4rl1: (TS28, RNA in situ) PMID:14664809
- Sgip1: (TS28, knock-in reporter) PMID:24194600
- Chd2: (TS22, RNA in situ) PMID:14681479; (TS27, RNA in situ) PMID:30277262
- Pclo (piccolo (presynaptic cytomatrix protein)): (TS28, RNA in situ) PMID:16602821; (TS23, RNA in situ) PMID:16602821
- Spdef: (TS22, RNA in situ) PMID:14681479
- Coq8b: (TS28, knock-in reporter) PMID:24194600
- Fasn: (TS22, RNA in situ) PMID:14681479
- Gpank1: (TS27, RNA in situ) PMID:16033648
- Gnai2: (TS22, RNA in situ) PMID:14681479
- Ctnna2: (TS22, RNA in situ) PMID:14681479
- Cadm1: (TS26, RNA in situ) PMID:11711859; (TS23, RNA in situ) PMID:16602821; 3 more
- Dapk1 (death associated protein kinase 1): (TS28, knock-in reporter) PMID:24194600; (TS28, RNA in situ) PMID:16602821; 1 more
- Gyg1: (TS28, knock-in reporter) PMID:24194600
- Nmnat2: (TS22, RNA in situ) PMID:14681479
- Btg3: (TS28, RNA in situ) PMID:16602821; (TS22, RNA in situ) PMID:14681479
- Eif3c: (TS23, RNA in situ) PMID:16602821; (TS28, RNA in situ) PMID:16602821
- Aup1: (TS28, RNA in situ) PMID:16602821; (TS23, RNA in situ) PMID:16602821
- Sncb: (TS28, knock-in reporter) PMID:24194600; (TS28, RNA in situ) PMID:16602821; 1 more
- Acsbg1: (TS28, RNA in situ) PMID:16602821; (TS22, RNA in situ) PMID:14681479; 1 more
- Fbxo31: (TS28, knock-in reporter) PMID:24194600
- Hap1 (huntingtin-associated protein 1): (TS25, RNA in situ) PMID:10713390; (TS28, RNA in situ) PMID:10713390; 3 more
- Snhg1: (TS28, RNA in situ) PMID:16602821; (TS23, RNA in situ) PMID:16602821
- Dguok: (TS23, RNA in situ) PMID:16602821; (TS28, RNA in situ) PMID:16602821
- Dnmt3l: (TS22, RNA in situ) PMID:14681479
- Tfap2e: (TS23, immunohistochemistry) PMID:15305293
- Tead3: (TS21, RNA in situ) PMID:15618518
- Hnf1b: (TS21, RNA in situ) PMID:15618518; (TS21, RNA in situ) PMID:21525287; 1 more
- Map1b: (TS28, RNA in situ) PMID:16602821; (TS23, RNA in situ) PMID:16602821
- Crnde (colorectal neoplasia differentially expressed, non-protein coding): (TS28, knock-in reporter) PMID:26034286
- Ikzf4: (TS23, RNA in situ) PMID:16602821; (TS28, RNA in situ) PMID:16602821
- Jup: (TS28, knock-in reporter) PMID:24194600
- 1700128F08Rik: (TS27, RNA in situ) PMID:16033648
- Ppm1g (protein phosphatase 1G (formerly 2C), magnesium-dependent, gamma isoform): (TS28, knock-in reporter)
- Pnck: (TS22, RNA in situ) PMID:14681479; (TS22, RNA in situ) PMID:17953485; 4 more
- Bbs4: (TS23, RNA in situ) PMID:16602821; (TS28, knock-in reporter) PMID:24194600; 1 more
- Mis18a: (TS22, RNA in situ) PMID:14681479
- Ms4a1: (TS28, RNA in situ) PMID:16602821; (TS23, RNA in situ) PMID:16602821
- Numb: (TS28, RNA in situ) PMID:16602821; (TS23, RNA in situ) PMID:16602821
- Mitf: (TS23, RNA in situ) PMID:21267068
- Acad11: (TS23, RNA in situ) PMID:16602821; (TS28, RNA in situ) PMID:16602821
- Cntn1: (TS25, RT-PCR) PMID:39924964; (TS22, RNA in situ) PMID:14681479
- Ank1: (TS28, RNA in situ) PMID:16602821
- Foxo3: (TS28, knock-in reporter) PMID:24194600; (TS23, RNA in situ) PMID:16602821; 1 more
- Tspyl2: (TS28, RNA in situ) PMID:16602821; (TS28, immunohistochemistry) PMID:21576927; 2 more
- U2af1: (TS27, RNA in situ) PMID:16033648
- Atg12: (TS23, RNA in situ) PMID:16602821; (TS28, RNA in situ) PMID:16602821
- Nrp1: (TS28, RNA in situ) PMID:16602821; (TS23, RNA in situ) PMID:16602821; 4 more
- Abcg2 (ATP binding cassette subfamily G member 2 (Junior blood group)): (TS28, knock-in reporter) PMID:24194600
- Psmg1: (TS28, RNA in situ) PMID:16602821; (TS28, knock-in reporter) PMID:24194600; 1 more
- Ly6h: (TS23, RNA in situ) PMID:16602821; (TS28, RNA in situ) PMID:16602821
- Ldha: (TS22, RNA in situ) PMID:14681479
- Tsc2: (TS28, RNA in situ) PMID:16602821; (TS23, RNA in situ) PMID:16602821
- Junb: (TS28, knock-in reporter) PMID:24194600
- Sox1: (TS22, RNA in situ) PMID:14681479; (TS25, RT-PCR) PMID:39924964
- Ntn4: (TS28, knock-in reporter) PMID:24194600; (TS28, RNA in situ) PMID:16602821; 1 more
- Dgkb (diacylglycerol kinase, beta): (TS23, RNA in situ) PMID:16602821; (TS28, RNA in situ) PMID:16602821
- Mab21l1: (TS22, RNA in situ) PMID:10349626
- Per2: (TS21, RNA in situ) PMID:15618518; (TS22, RNA in situ) PMID:14681479; 2 more
- Wwox: (TS26, immunohistochemistry) PMID:15026124; (TS27, immunohistochemistry) PMID:15026124; 2 more
- Cbln2: (TS23, RNA in situ) PMID:16602821; (TS28, RNA in situ) PMID:16930405; 1 more
- Ckmt1: (TS28, RNA in situ) PMID:16602821; (TS22, RNA in situ) PMID:14681479; 1 more
- Elk3: (TS22, RNA in situ) PMID:14681479
- Idh2: (TS28, knock-in reporter) PMID:24194600; (TS22, RNA in situ) PMID:14681479
- Pde1a: (TS22, RNA in situ) PMID:14681479
- Pigh: (TS28, knock-in reporter) PMID:24194600
- Pspc1: (TS27, RNA in situ) PMID:16033648
- Adora1: (TS28, knock-in reporter) PMID:24194600
- Dusp3: (TS23, RNA in situ) PMID:16602821; (TS28, RNA in situ) PMID:16602821
- Elf2: (TS28, RNA in situ) PMID:16602821; (TS23, RNA in situ) PMID:16602821
- Kifc3: (TS28, knock-in reporter) PMID:24194600
- Tmem86b: (TS28, knock-in reporter) PMID:24194600
- Ppfia2: (TS28, knock-in reporter) PMID:24194600
- Pdgfrb: (TS28, knock-in reporter) PMID:24194600
- Dusp10: (TS22, RNA in situ) PMID:14681479
- Golga4: (TS22, RNA in situ) PMID:14681479
- Lhx5: (TS21, RNA in situ) PMID:11567052; (TS21, RNA in situ) PMID:21525287; 16 more
- Lpar6 (lysophosphatidic acid receptor 6): (TS28, knock-in reporter) PMID:24194600
- Mcm5: (TS22, RNA in situ) PMID:14681479
- Baalc: (TS28, RNA in situ) PMID:16602821
- Atxn10: (TS23, RNA in situ) PMID:16602821; (TS28, RNA in situ) PMID:16602821
- Wt1: (TS22, RNA in situ) PMID:14681479
- Mpc1: (TS23, RNA in situ) PMID:16602821; (TS28, RNA in situ) PMID:16602821
- St6galnac5: (TS22, RNA in situ) PMID:14681479
- Noct: (TS28, RNA in situ) PMID:16602821; (TS23, RNA in situ) PMID:16602821
- Mettl16: (TS28, knock-in reporter) PMID:24194600
- Vopp1: (TS28, knock-in reporter) PMID:24194600
- Pard6a (par-6 family cell polarity regulator alpha): (TS28, knock-in reporter) PMID:24194600
- Ube3b: (TS22, RNA in situ) PMID:14681479
- Crabp1: (TS22, RNA in situ) PMID:14681479
- Capg: (TS23, RNA in situ) PMID:16602821; (TS28, RNA in situ) PMID:16602821
- Sik1: (TS22, RNA in situ) PMID:14681479
- Foxa1: (TS20, RNA in situ) PMID:8187630; (TS23, RNA in situ) PMID:16602821; 7 more
- Rnps1: (TS27, RNA in situ) PMID:16033648
- Mtor: (TS28, RNA in situ) PMID:16602821; (TS23, RNA in situ) PMID:16602821
- Dock10: (TS23, RNA in situ) PMID:16602821; (TS28, RNA in situ) PMID:16602821
- Defb11: (TS28, RNA in situ) PMID:16602821; (TS23, RNA in situ) PMID:16602821
- Zfand5: (TS22, RNA in situ) PMID:14681479
- Glce: (TS28, RNA in situ) PMID:16602821; (TS23, RNA in situ) PMID:16602821
- Egr1: (TS28, RNA in situ) PMID:16602821; (TS23, RNA in situ) PMID:16602821
- Cdh13: (TS22, RNA in situ) PMID:14681479; (TS22, RNA in situ) PMID:17953485
- Ndp: (TS23, knock-in reporter) PMID:21055480
- Gstp1 (glutathione S-transferase, pi 1): (TS28, RNA in situ) PMID:16602821; (TS22, RNA in situ) PMID:14681479; 1 more
- Ncdn: (TS20, knock-in reporter) PMID:14559245
- Cbx2: (TS28, knock-in reporter) PMID:24194600; (TS21, RNA in situ) PMID:16786585
- Fam171b: (TS28, RNA in situ) PMID:16602821; (TS23, RNA in situ) PMID:16602821
- Nol8: (TS27, RNA in situ) PMID:16033648
- Spen (spen family transcription repressor): (TS27, RNA in situ) PMID:16033648
- Fmn2: (TS27, RNA in situ) PMID:10781961; (TS28, RNA in situ) PMID:10781961
- Rasl10b: (TS28, knock-in reporter) PMID:17984325
- Cd200r1 (CD200 receptor 1): (TS28, RNA in situ) PMID:16602821; (TS23, RNA in situ) PMID:16602821
- Park7: (TS23, RNA in situ) PMID:16602821; (TS28, RNA in situ) PMID:16602821
- Khdrbs2: (TS27, RNA in situ) PMID:16033648
- Akt2: (TS28, RNA in situ) PMID:16602821; (TS23, RNA in situ) PMID:16602821

Identifier: EMAPA:17536
Parent terms: part of diencephalon
Child terms with annotated genes: hypothalamus mantle layer (408); hypothalamus marginal layer (3); hypothalamus ventricular layer (465); hypothalamic nucleus (192); hypothalamus lateral zone (43); hypothalamus medial zone (151); hypothalamus periventricular zone (135); hypothalamus vascular element (1); hypothalamus subventricular zone (4); preoptic area (129); hypothalamus periventricular region (9); mammillary area (86)
